Microphthalmos
Homo sapiens, Harmonizome dataset DisGeNET Gene-Disease Associations

Link: https://www.disgenet.org/browser/0/1/0/C0026010
Set type: disease
Association: gene-disease associations curated from genetic association studies
Measurement: genetic association by data aggregation from genome-wide association and other genetic association studies

Genes (327):
ZEB1, RREB1, POMT2, RASGRP1, ALX3, CRYGC, TMEM98, B9D2, AIPL1, SMARCA4, USF1, TBC1D20, MDM2, ERCC3, DONSON, PTCH2, DSC3, MAPK10, CTDP1, TMEM216, FRAS1, APRT, GJA1, TUBB, ACTB,
TNF, EBP, TFEB, SMCHD1, ERCC4, GMPPB, PALB2, NHS, LIM2, FAM111A, TBR1, RXYLT1, PAX2, POMGNT1, MEIS1, STRA6, HRAS, ERCC6, MAPRE2, ABCB6, DYRK1A, APCDD1, PAX3, CRYBB1, MFRP,
BFSP2, SIX6, NAA10, PQBP1, PRSS56, MME, PAX6, POU3F2, RBP4, RFWD3, SOX8, TUBGCP6, B9D1, SLX4, GJA8, EOGT, BCOR, PTCH1, MAD2L2, TRPC1, S100A1, RTL1, RBBP8, UBE2T, CTNNB1,
HYLS1, SH2B1, SHH, CD38, VAX1, TMEM107, ATF4, BCL2, ALX4, CRYBA4, FOXE3, FANCA, FREM2, TBX1, JMJD1C, TENM3, RAB27A, TMEM67, TBX15, ARHGAP6, ALDH6A1, RAX, TP53, CEP55, GRIP1,
COL4A1, NRAS, TFAP2A, BRCA1, RAD51, KRAS, FANCE, BRIP1, KIF7, CTSK, CDKN1B, WNT1, MAGEL2, MYRF, NDUFB11, CRIM1, UFD1, SOX2, SMO, HMGB3, SALL1, ATR, XYLT2, VPS13B, SOX11,
ZNF219, COX7B, PHGDH, ARVCF, DOCK6, BUB1B, TYR, OCRL, GATA3, TRIP13, PORCN, PEX7, LRP5, MAB21L2, CEP57, CRYAA, MKS1, NFE2L1, TMX3, SYP, POMGNT2, FREM1, CENPF, CRPPA, FKTN,
RSPO2, HCCS, WNT7B, HGF, BMP4, FZD5, RPGRIP1, WNT3, CIB1, RAB18, MYO10, TFE3, PRSS1, GDF3, POLR1C, CSPP1, DLL4, ERCC5, PNPLA2, TRPM1, FANCG, NOTCH1, OSGEP, DAPK3, TBL1XR1,
COMT, HDAC6, INTU, FANCL, RBM24, FZD1, BUB3, GLI2, SERPINF1, YME1L1, B3GALNT2, MID1, POMK, ALDH1A3, MFN2, FANCB, PXDN, TYRP1, TUBGCP4, PIEZO2, SYCE1, MITF, PHYH, RBPJ, PPP2R1A,
FANCF, E2F2, PIK3CA, VSX2, RAB3GAP1, PEX6, TUBA1A, LRP4, SIN3A, TMEM231, SETD5, FANCI, PIGN, CEP120, CEP290, KIF11, LARGE1, SMOC1, CDK5RAP2, C3AR1, GLI3, BUB1, CNKSR1, RB1, FKRP,
SALL4, HIRA, CDK4, ZEB2, SEC24C, FANCC, CC2D2A, FANCM, GPNMB, SIX3, MET, KIF14, GOLPH3, STAU2, HMX1, FFAR4, BEST1, PITX3, GJA3, TENM1, GLI1, IPO13, CITED1, XRCC2, SLC25A24,
CHD7, SUFU, FH, YAP1, DPYD, C12orf57, DCT, OLFM2, E2F4, FOXL2, WDPCP, RALBP1, MLANA, WDR73, POLR1D, RPGRIP1L, E2F1, CDK2, DAG1, FGF3, RECQL4, ZGPAT, POMT1, FANCD2, FGFR1,
POMC, ANPEP, RAD51C, ATOH7, S100B, KMT2D, ERCC2, MFAP1, KIT, PLK4, GDF6, MMP2, PDE6D, PMEL, ALX1, EGR1, TFEC, CRB1, NDP, NEO1, ARSD, SNX3, SMG9, TMEM237, CRYBB2,
BRAF, DSEL, TCTN2, RARB, BRCA2, OTX2, DACT1, CYP1B1, NR2E1, MBTPS2, DES, SOX6, TCOF1, IKBKG, RANBP2, RAB3GAP2, MTOR, B3GNT1, ZNRF3, ERCC1, MSX2, ESCO2, SEMA3E, FGF2, ARHGAP31,
GP1BB, MMP9
